Cell type: Dendritic cell, Small intestine
Species: Mus musculus
Database: CellMarker 2.0
Cell Ontology: CL:0000451
Papers: Intestinal Dendritic Cells Are Altered in Number, Maturity and Chemotactic Ability in Fulminant Hepatic Failure. PloS one 2016 (PMID 27832135)
Tissue: Small intestine
Condition: normal

Marker genes (4):
- Itgax (integrin alpha X): experiment (PMID 27832135)
- Cd74 (CD74 antigen (invariant polypeptide of major histocompatibility complex, class II antigen-associated)): experiment (PMID 27832135)
- Cd86 (CD86 antigen): experiment (PMID 27832135)
- Cd83 (CD83 antigen): experiment (PMID 27832135)
